Organism: Homo sapiens
Source: Harmonizome dataset GWASdb SNP-Phenotype Associations
Set type: phenotype
Association: gene-phenotype associations by manual GWAS curation
Measurement: genetic association by data aggregation from genome-wide association and other genetic association studies

Genes (76):
CDKN2B-AS1, FBN1, LDLR, SLC30A8, LRP1, DAB2IP, CNNM2, STARD13, EDNRA, BOLL, BET1L, ALDH2, SH3TC2, CHRM2, RHBG, ZNF534, TDRD10, AGMO, ASIC2, GALNT14, MPPED2, GPC6, DRC8, PIKFYVE, DACT3,
TGFA, CARINH, CACNA1E, ARHGEF11, BCAT1, HMGA2, KCNIP3, RORA, TTC1, SEMA6B, IL6R, NGEF, GYS2, AGBL1, LARGE1, PGR, CDH13, FGF17, PLXNA2, ABLIM1, OSBPL8, IL17RB, ITPR3, SIM1, PON2,
CCDC102A, PDGFB, AKAP5, MYT1L, ITPRID1, PAFAH2, ZBTB1, ZNF665, TBX18, BMP4, NINJ2, SLC4A4, TSPAN18, HIVEP3, CARMIL1, ADAMTS17, ADGRB3, GPSM3, CNTN5, CACNA2D3, MDS2, STX2, ADAMTS6, NRXN3, RBM47,
CNTN4

Set: aneurysm
Abnormal outpouching or sac-like dilatation in the wall of an atery, vein or the heart. (Human Phenotype Ontology, HP_0002617)
Link: http://jjwanglab.org/gwasdb/gwasdb2/gwasdb2/go_trait/HP:0002617
